# Urinary Retention

Organism: Homo sapiens
Source: DisGeNET, all sources
Class: Finding

Score 0.3 or more (1):
EDN1

Score 0.1 to 0.3 (16):
ACTG2, CACNA1S, COL7A1, EEF1A2, GABRA3, HMBS, SP110, NAB2, PRNP, ALDH18A1, STAT6, TGFB1, TMEM94, BNC2, VANGL1, KCNJ18

UMLS: C0080274
